# Salad/raw vegetable intake 1299

Organism: Homo sapiens
Source: Enrichr library UK Biobank GWAS v1
Set type: genes mapped to variants associated with a trait
Resource: https://www.ukbiobank.ac.uk/tag/gwas/

Genes (20):
- NOTCH4 (notch receptor 4)
- EOGT (EGF domain specific O-linked N-acetylglucosamine transferase)
- IER3 (immediate early response 3)
- SCAND3 (SCAN domain containing 3)
- HLA-A (major histocompatibility complex, class I, A)
- MYO1H (myosin IH)
- MAPT (microtubule associated protein tau)
- HLA-DQB2 (major histocompatibility complex, class II, DQ beta 2)
- YTHDF3 (YTH N6-methyladenosine RNA binding protein F3)
- MEF2C (myocyte enhancer factor 2C)
- TBX20 (T-box transcription factor 20)
- OR5V1 (olfactory receptor family 5 subfamily V member 1)
- COXFA4 (cytochrome c oxidase associated subunit FA4)
- SKIDA1 (SKI/DACH domain containing 1)
- MAGI2 (membrane associated guanylate kinase, WW and PDZ domain containing 2)
- CADM2 (cell adhesion molecule 2)
- SPATS2 (spermatogenesis associated serine rich 2)
- ZNF184 (zinc finger protein 184)
- MICB (MHC class I polypeptide-related sequence B)
- TRIM31 (tripartite motif containing 31)
